Organism: Mus musculus
Source: Gene Ontology annotations
Aspect: biological process
Evidence codes: IEA electronic annotation; ISO sequence orthology; ISS sequence or structural similarity

Genes annotated directly (1):
- Ccdc66 (coiled-coil domain containing 66): involved in, ISS; IEA; ISO

Further genes annotated to more specific terms (13):
Arrb1, Ccdc88a, Crocc, Drc4, Dzip1, Efcab7, Entr1, Gdi2, Grk2, Gsk3b, Ift27, Inpp5e, Lztfl1

GO term: regulation of protein localization to cilium
Any process that modulates the frequency, rate or extent of protein localization to cilium.
Identifier: GO:1903564
Parent terms: is a regulation of protein localization
Regulates: regulates protein localization to cilium
Child terms with annotated genes: negative regulation of protein localization to cilium (6); positive regulation of protein localization to cilium (7); regulation of protein localization to ciliary membrane (5)
